Organism: Mus musculus
Source: miEAA, miRBase Cluster precursor

microRNAs (2):
- mmu-mir-5132
- mmu-mir-718

microRNA set: chrX 74023528 74023936
